Organism: Homo sapiens
Source: Rat Genome Database disease ontology annotations
Evidence codes: EXP inferred from experiment; IAGP association of genotype and phenotype

Genes annotated directly (14):
- LOC126806421: IAGP from ClinVar; IAGP from ClinVar PMID:24033266; IAGP from ClinVar PMID:25741868
- LOC126806428: IAGP from ClinVar PMID:18414213; IAGP from ClinVar PMID:23861362
- TTN-AS1 (TTN antisense RNA 1): IAGP from ClinVar; IAGP from ClinVar PMID:15802564; IAGP from ClinVar PMID:17344846; 14 more
- LOC126806432: IAGP from ClinVar PMID:24033266
- LOC126806429: IAGP from ClinVar PMID:25741868
- LOC126806423: IAGP from ClinVar PMID:23861362; IAGP from ClinVar PMID:25741868
- LOC126806422: IAGP from ClinVar PMID:10462489; IAGP from ClinVar PMID:24033266
- LOC126806430: IAGP from ClinVar PMID:25741868
- LOC129935184: IAGP from ClinVar PMID:23975875
- LOC126806426: IAGP from ClinVar
- LOC126806424: IAGP from ClinVar PMID:24033266; IAGP from ClinVar PMID:25741868
- LOC126806427: IAGP from ClinVar PMID:24033266
- LOC126806425: IAGP from ClinVar PMID:23396983; IAGP from ClinVar PMID:25741868
- TTN (titin): EXP from CTD; IAGP from ClinVar; IAGP from OMIM; 21 more

Disease: myofibrillar myopathy 9
A myofibrillar myopathy characterized by adult onset of slowly progressive muscle weakness involving the diaphragm and resulting in respiratory insufficiency that has material basis in heterozygous mutation in the TTN gene on chromosome 2q31.
Identifier: DOID:0111188
Synonyms: distal myopathy with early respiratory failure, autosomal dominant; Edstrom Myopathy; hereditary inclusion body myopathy with early respiratory failure; Hereditary Myopathy with Early Respiratory Failure; HIBM-ERF; HMERF
Parent terms: is a myofibrillar myopathy; is a respiratory failure; is a distal myopathy
